microRNA set: positive regulation of thyroid-stimulating hormone secretion (GO:2000614)
Species: Rattus norvegicus
Database: miEAA, GO Annotations indirect mature

microRNAs (6):
rno-miR-34a-5p rno-miR-138-5p rno-miR-140-5p rno-miR-200a-3p rno-miR-93-5p rno-miR-9a-5p
